GO term: postsynaptic intermediate filament cytoskeleton
Species: Homo sapiens
Database: Gene Ontology annotations
Description: The intermediate filament cytoskeleton that is part of a postsynapse.
Identifier: GO:0099160
Parent terms: is a intermediate filament cytoskeleton; is a postsynaptic cytoskeleton
Aspect: cellular component
Evidence codes: IBA biological aspect of ancestor; IEA electronic annotation

Genes annotated directly (4):
- INA (internexin neuronal intermediate filament protein alpha): is active in, IBA
- NEFH (neurofilament heavy chain): is active in, IEA
- NEFM (neurofilament medium chain): is active in, IBA
- NEFL (neurofilament light chain): is active in, IBA; IEA
